# negative regulation of pre-miRNA processing (GO:2000632)

Organism: Homo sapiens
Source: miEAA, GO Annotations indirect mature

microRNAs (69):
hsa-miR-374b-5p hsa-miR-379-5p hsa-miR-410-3p hsa-miR-4538 hsa-let-7d-5p hsa-miR-30e-5p hsa-miR-576-3p hsa-miR-100-5p hsa-miR-190a-3p hsa-miR-151a-3p hsa-miR-205-3p hsa-miR-5692c hsa-miR-4999-5p hsa-miR-5011-3p hsa-miR-876-3p hsa-miR-380-5p hsa-miR-374a-5p hsa-miR-15b-5p hsa-miR-30c-5p hsa-miR-128-3p hsa-miR-6797-3p hsa-miR-124-3p hsa-miR-1537-5p hsa-miR-323a-5p hsa-miR-196a-5p
hsa-miR-498-5p hsa-miR-651-3p hsa-miR-26b-5p hsa-miR-140-5p hsa-miR-30d-5p hsa-let-7b-5p hsa-miR-3529-5p hsa-miR-30a-5p hsa-miR-6083 hsa-let-7a-3p hsa-miR-6076 hsa-miR-5692b hsa-miR-3927-3p hsa-let-7a-5p hsa-miR-370-3p hsa-miR-4536-5p hsa-miR-6831-5p hsa-miR-4795-5p hsa-miR-563 hsa-miR-3163 hsa-miR-4666b hsa-miR-5681b hsa-miR-125a-5p hsa-miR-203a-3p hsa-miR-1277-5p
hsa-miR-8070 hsa-miR-877-3p hsa-miR-455-5p hsa-miR-4718 hsa-miR-2681-5p hsa-miR-107 hsa-miR-4453 hsa-miR-125b-5p hsa-let-7e-5p hsa-miR-26a-5p hsa-miR-4797-5p hsa-miR-6885-3p hsa-miR-3133 hsa-miR-369-3p hsa-miR-484 hsa-miR-101-3p hsa-miR-30b-5p hsa-miR-335-5p hsa-miR-450b-5p
